# phosphate

Organism: Homo sapiens
Source: Harmonizome dataset GeneRIF Biological Term Annotations
Set type: biological term
Association: gene-biological term associations from literature-supported statements describing functions of genes
Measurement: association by literature curation

Salts and esters of phosphoric and oligophosphoric acids and their chalcogen analogues. In inorganic chemistry, the term is also used to describe anionic coordination entities with phosphorus as central atom. (Chemical Entities of Biological Interest Ontology, CHEBI_26020)

Genes (176):
ABCB1, ACER1, ACLY, ACTB, AGTRAP, AHSG, AK1, AK7, AK8, AKT1, ALB, ALOX5AP, ALPL, ALPP, APEX1, APLP1, AQP9, ARSA, ASAH1, ATM, ATP5F1A, ATP5F1B, ATP5PF, BCAT2, BLVRA,
BMP2, BMP4, BPNT2, BRAF, CCN2, CD38, CD44, CD7, CDH1, CDH2, CEMP1, CHEK2, CHFR, CHUK, CISD1, CPS1, CPSF3, CRYAB, CTDSP1, CYP2E1, CYP2S1, DMP1, DOLK, DUSP19, DUSP23,
EIF1, EIF1AX, EIF2S1, EIF5, EME2, ENO1, EXOC7, FDPS, FGF23, FGF7, GAD2, GAPDH, GCK, GJA1, GNRHR, GPD1, GPI, GPR132, GPR68, H2AX, H6PD, HIF1A, HMGCL, HNRNPD, HOXD9,
HPBP, HRAS, HSD17B7, HSP90AA1, HSPA4, HSPA8, HTN1, IGF1, IGK, IL1B, IL1RN, INPPL1, IPMK, ITPK1, JAK2, JAK3, KCNJ11, KL, KRT8, LTF, MAPK1, MAPT, MEPE, MGP, MKNK1,
MMP1, MMP3, MUC4, MUS81, MYO18A, NHERF1, NME1, NOX5, NQO2, NT5M, NUDT5, OGG1, ORAI1, P2RY11, PCYT1B, PDE4D, PFKFB3, PFKL, PGF, PGK1, PHEX, PHGDH, PI4K2A, PIN1, PIP5K1C,
PLCD1, PLEKHF2, PLPP1, PLPP3, PLPP6, PNLIPRP2, PNP, POLB, PON1, POU1F1, PPIP5K2, PPP3CB, PRKAG1, PRKCA, PRODH, PTEN, PTGS2, PTH, PTPRQ, RACGAP1, RAD9A, RALA, RPE, S1PR1, S1PR3,
SGMS1, SGMS2, SLC17A3, SLC20A1, SLC20A2, SLC25A3, SLC34A1, SLC34A2, SLC34A3, SOST, SPP1, STATH, TDP1, TLN1, TLR4, TNFSF11, TOP2A, TP53, TPCN1, TSHR, TTPA, UCK2, UHRF1, UNG, YWHAG,
YWHAZ
